Relations of Homo sapiens CCNE1 in curated interaction databases, through Pathway Commons

CCNE1 interacts with AKAP9 (BioGRID) [PMID 15670215]; AKT1 (BioGRID) [PMID 28205554]; AR (BioGRID/HPRD) [PMID 10953010]; ARHGEF5 (IntAct/BioGRID) [PMID 21988832]; ARID4A (BioGRID) [PMID 21148318]; ARIH1 (IntAct/BioGRID) [PMID 24076655, 27565346, 33536622]; ARNT (BioGRID) [PMID 28205554]; AURKA (BioGRID) [PMID 28205554]; BMI1 (IntAct/BioGRID) [PMID 34316702]; BRCA1 (IntAct/BioGRID) [PMID 17525332]; BRCA2 (HPRD) [PMID 15800651]; BTRC (BioGRID) [PMID 18851830, 23453757]; CABLES1 (HPRD) [PMID 11733001]; CALM1 (BioGRID) [PMID 16627785, 21372285]; CALM2 (BioGRID) [PMID 16627785, 21372285]; CALM3 (BioGRID) [PMID 16627785, 21372285]; CAMKK1 (BioGRID) [PMID 36736316]; CCND2 (BioGRID) [PMID 28205554]; CCT2 (BioGRID) [PMID 9819444]; CCT4 (HPRD) [PMID 9819444]; CDC25A (BioGRID/HPRD) [PMID 8617791, 9891079, 20530684]; CDC25C (BioGRID) [PMID 20530684]; CDC5L (HPRD) [PMID 10827081]; CDC6 (BioGRID) [PMID 10339564]; CDK1 (DIP/BioGRID/HPRD) [PMID 1388288, 1833068, 9053846, 9891079, 36736316].
CCNE1 interacts with CDK2 (BIND/IntAct/DIP/BioGRID/HPRD) [PMID 1388288, 7799941, 8560263, 8647086, 8662825, 8756624 and 71 more]; CDK3 (IntAct/BioGRID/HPRD) [PMID 11733001, 23602568, 26186194, 28514442, 33961781]; CDK4 (BioGRID) [PMID 9716181, 28205554]; CDK5 (IntAct/BioGRID) [PMID 23602568, 28514442, 33961781]; CDK6 (BioGRID) [PMID 9716181, 28205554]; CDK7 (IntAct/BioGRID) [PMID 26186194, 28514442, 33961781]; CDK9 (BioGRID) [PMID 36736316]; CDKN1A (BIND/IntAct/DIP/BioGRID/HPRD) [PMID 8242751, 8662825, 8756624, 8891332, 9218599, 9380407 and 18 more]; CDKN1B (BIND/IntAct/DIP/BioGRID/HPRD) [PMID 8756624, 8891332, 8978686, 9192873, 9218599, 9311993 and 22 more]; CDKN2A (BioGRID) [PMID 28205554]; CDKN2B (BioGRID) [PMID 28205554]; CDKN2C (BioGRID) [PMID 28205554]; CDT1 (BioGRID) [PMID 15004027]; CETN1 (BioGRID) [PMID 15514162]; CISH (BioGRID) [PMID 18508766]; CKS1B (IntAct/BioGRID) [PMID 28514442, 33961781]; CKS2 (IntAct/BioGRID) [PMID 28514442, 33961781]; COIL (BioGRID/HPRD) [PMID 10751146]; CREBBP (BioGRID) [PMID 15555599]; CSNK2B (BioGRID) [PMID 35271311]; CTNNB1 (BioGRID) [PMID 14985333]; CUL3 (BioGRID/HPRD) [PMID 10500095, 17192413, 27477274, 31636116]; CUL4B (BioGRID) [PMID 16322693]; DDX39A (BioGRID) [PMID 32393512]; DNAJC18 (BioGRID) [PMID 35271311].
CCNE1 interacts with E2F1 (BioGRID) [PMID 12096339]; E2F4 (BioGRID/HPRD) [PMID 9891079, 12096339]; ESR1 (HPRD) [PMID 17911387]; FBXW7 (BIND/IntAct/BioGRID) [PMID 11533444, 11565034, 14536078, 14739463, 14999283, 15364936 and 20 more]; FGFR4 (BioGRID) [PMID 28205554]; FOXM1 (IntAct/BioGRID/HPRD) [PMID 15024056, 16504183]; FZR1 (BioGRID) [PMID 28205554]; GLIS2 (BioGRID) [PMID 28205554]; GMNC (IntAct/BioGRID) [PMID 32296183]; GRM1 (BioGRID) [PMID 28205554]; GSK3B (IntAct/BioGRID/HPRD) [PMID 8861947, 14536078, 25241761]; H1-0 (BioGRID) [PMID 17361108]; H1-1 (BioGRID) [PMID 8647086, 9053846, 9380407, 9632134, 9840927, 9885575 and 5 more]; H1-5 (BioGRID) [PMID 8662825, 15514162, 15670215, 19318554]; HERC5 (BioGRID/HPRD) [PMID 10581175]; HNF1A (BIND) [PMID 14988562]; HNF4A (BIND) [PMID 14988562]; KAT2A (BioGRID) [PMID 28205554]; KLF10 (BioGRID) [PMID 25728284]; KPNB1 (BioGRID) [PMID 9922449]; LATS2 (BioGRID) [PMID 28205554]; LIN37 (BioGRID) [PMID 33961781]; MARCKS (BioGRID) [PMID 10359664]; MCM3 (BioGRID) [PMID 21965652]; MRE11 (IntAct/BioGRID/HPRD) [PMID 12607005].
CCNE1 interacts with MYBL2 (BioGRID/HPRD) [PMID 9012818, 10593981]; MYC (BioGRID) [PMID 28205554]; NBN (IntAct/BioGRID/HPRD) [PMID 12607005]; NF2 (BioGRID) [PMID 28205554]; NFYB (BioGRID) [PMID 12857729]; NPAT (BioGRID/HPRD) [PMID 9472014, 10995387, 15555599]; OTUB1 (BioGRID) [PMID 33537306]; PCNA (IntAct/BioGRID) [PMID 26186194, 28514442, 33961781]; PIN1 (IntAct/BioGRID/HPRD) [PMID 16223725]; POLA1 (BioGRID/HPRD) [PMID 11259605]; POLD1 (BioGRID) [PMID 9545286]; PPP2CB (HPRD) [PMID 11259605]; PRC1 (BioGRID) [PMID 9885575]; PRKAR1A (BioGRID/HPRD) [PMID 16582606]; PRKAR2A (IntAct) [PMID 16721056]; PRKCH (HPRD) [PMID 11175348]; PRKN (BioGRID) [PMID 12628165, 19946270, 24793136]; PSMA6 (BioGRID) [PMID 22158041]; PTPA (BioGRID) [PMID 28137908]; PTPN14 (IntAct) [PMID 8553588]; RASSF1 (BioGRID) [PMID 28205554]; RB1 (BioGRID) [PMID 8647086, 9053846, 9139732, 9190208, 9885575, 10359664 and 3 more]; RBL1 (BioGRID/HPRD) [PMID 8643455, 9891079, 12096339]; RBL2 (BioGRID/HPRD) [PMID 8253383, 9891079]; REL (HPRD) [PMID 9731206].
CCNE1 interacts with RHOBTB3 (BioGRID) [PMID 24145166]; RRN3 (BioGRID) [PMID 15004009]; SF3B1 (BioGRID) [PMID 9891079]; SKP2 (BioGRID/HPRD) [PMID 11237742, 22959436]; SMARCA2 (BioGRID) [PMID 9891079]; SMARCA4 (BioGRID/HPRD) [PMID 9891079, 11085541]; SMARCB1 (BioGRID) [PMID 9891079]; SMARCC1 (BioGRID/HPRD) [PMID 9891079]; SMARCD3 (HPRD) [PMID 9891079]; SPOP (BioGRID) [PMID 30237511, 31636116]; STK11 (BioGRID) [PMID 28205554]; TERT (BioGRID) [PMID 28205554]; TFDP2 (BioGRID) [PMID 33961781]; TNIP2 (BioGRID) [PMID 27609421]; TOP3B (BioGRID) [PMID 35748872]; TP73 (BioGRID) [PMID 12676926]; TRIM36 (BioGRID) [PMID 36062277]; TSC1 (BioGRID) [PMID 28205554]; TUBG1 (BioGRID) [PMID 15514162]; UBC (IntAct/BioGRID) [PMID 21952639, 25411243]; UBE2D1 (IntAct) [PMID 21952639]; UBTF (BioGRID) [PMID 10202152]; UHRF2 (IntAct/BioGRID/HPRD) [PMID 15178429, 21952639]; USP27X (BioGRID) [PMID 29497124].
CCNE1 is in a complex with CDK2 (IntAct/CORUM) [PMID 8560263, 14681455, 15838514, 17409098]; CDKN1B (CORUM) [PMID 17409098]; CKS1B (CORUM) [PMID 17409098]; CUL1 (CORUM) [PMID 17409098]; E2F4 (CORUM) [PMID 12096339]; RBL1 (CORUM) [PMID 12096339]; RBX1 (CORUM) [PMID 17409098]; SKP1 (CORUM) [PMID 17409098]; SKP2 (CORUM) [PMID 17409098].